PD226500
Homo sapiens, Probes & Drugs

Targets (9):
- ALOX15 (arachidonate 15-lipoxygenase): biochemical pActivity 4.5
- AMPC: biochemical pActivity 4.1
- GAA (alpha glucosidase): biochemical pActivity 5.0
- KMT2A (lysine methyltransferase 2A): biochemical pActivity 4.75
- MEN1 (menin 1): biochemical pActivity 4.75
- PKM (pyruvate kinase M1/2): biochemical pActivity 5.95
- POLB (DNA polymerase beta): biochemical pActivity 4.75
- RORC (RAR related orphan receptor C): biochemical pActivity 4.45
- TGR: biochemical pActivity 4.35
